Atf4 (activating transcription factor 4)
Mus musculus, TransmiR v3, literature

Activated microRNAs (2):
- mmu-mir-211: PMID 23022383
- mmu-mir-552: smooth muscle cells, ChIP, Luciferase reporter assay; PMID 35857794
